Organism: Canis lupus familiaris
Source: Gene Ontology annotations
Aspect: biological process
Evidence codes: IEA electronic annotation

Genes annotated directly (1):
- APOE (apolipoprotein E): involved in, IEA

GO term: positive regulation of lipid transport across blood-brain barrier
Any process that activates or increases the frequency, rate or extent of lipid transport across blood-brain barrier.
Identifier: GO:1903002
Synonyms: positive regulation of lipid transport across blood brain barrier; up regulation of lipid transport across blood brain barrier; up-regulation of lipid transport across blood brain barrier; upregulation of lipid transport across blood brain barrier
Parent terms: is a positive regulation of lipid transport; is a positive regulation of transport across blood-brain barrier; is a regulation of lipid transport across blood-brain barrier
Regulates: positively regulates lipid transport across blood-brain barrier
